Organism: Homo sapiens
Source: Gene Ontology annotations
Aspect: cellular component
Evidence codes: IBA biological aspect of ancestor; IEA electronic annotation; ISS sequence or structural similarity

Genes annotated directly (7):
- C14orf39 (chromosome 14 open reading frame 39): is active in, IBA | located in, ISS; IEA
- SYCE1: located in, IEA; ISS PMID:15944401
- SYCE2: is active in, IBA | located in, IEA; ISS
- SYCE3: is active in, IBA | located in, ISS; IEA
- SYCP1 (synaptonemal complex protein 1): is active in, IBA | located in, IEA
- TEX11 (testis expressed 11): is active in, IBA | located in, IEA
- TEX12 (testis expressed 12): is active in, IBA | located in, ISS; IEA

GO term: central element
A structural unit of the synaptonemal complex found between the lateral elements.
Identifier: GO:0000801
Parent terms: is a cellular anatomical structure; part of synaptonemal complex
